Organism: Danio rerio
Source: Gene Ontology annotations
Aspect: biological process
Evidence codes: IBA biological aspect of ancestor; ISS sequence or structural similarity

Genes annotated directly (2):
- ripor2 (RHO family interacting cell polarization regulator 2): involved in, ISS
- lrch1 (leucine-rich repeats and calponin homology (CH) domain containing 1): involved in, IBA

Further genes annotated to more specific terms (32):
- xcr1b.3 (chemokine (C motif) receptor 1b, duplicate 3)
- ccr6a (C-C motif chemokine receptor 6a)
- cxcr3.3 (chemokine (C-X-C motif) receptor 3, tandem duplicate 3)
- ackr4a (atypical chemokine receptor 4a)
- ccr9b (C-C motif chemokine receptor 9b)
- gpr75 (G protein-coupled receptor 75)
- ackr4b (atypical chemokine receptor 4b)
- cxcr3.1 (C-X-C motif chemokine receptor 3, tandem duplicate 1)
- ackr3a (atypical chemokine receptor 3a)
- xcr1b.1 (chemokine (C motif) receptor 1b, duplicate 1)
- sh2b3 (SH2B adaptor protein 3)
- ccr8.1 (C-C motif chemokine receptor 8.1)
- ccr11.1 (chemokine (C-C motif) receptor 11.1)
- ccr12b.1 (chemokine (C-C motif) receptor 12b, tandem duplicate 1)
- cxcr5 (chemokine (C-X-C motif) receptor 5)
- xcr1a.1 (chemokine (C motif) receptor 1a, duplicate 1)
- cxcr3.2 (C-X-C motif chemokine receptor 3, tandem duplicate 2)
- ccr12a (chemokine (C-C motif) receptor 12a)
- si:cabz01093077.1 (si:cabz01093077.1)
- ccr8.2 (C-C motif chemokine receptor 8.2)
- rxfp3.3a1 (relaxin family peptide receptor 3.3a1)
- rxfp3.3a3 (relaxin family peptide receptor 3.3a3)
- cxcr2 (C-X-C motif chemokine receptor 2)
- si:ch211-207g17.3 (si:ch211-207g17.3)
- rxfp3.2a (relaxin family peptide receptor 3.2a)
- ccr12b.2 (chemokine (C-C motif) receptor 12b, tandem duplicate 2)
- cxcr1 (C-X-C motif chemokine receptor 1)
- ccr6b (C-C motif chemokine receptor 6b)
- cxcl8b.1 (C-X-C motif chemokine ligand 8b, tandem duplicate 1)
- ccr9a (C-C motif chemokine receptor 9a)
- rxfp3.3a2 (relaxin family peptide receptor 3.3a2)
- ccr2 (C-C motif chemokine receptor 2)

GO term: cellular response to chemokine
Any process that results in a change in state or activity of a cell (in terms of movement, secretion, enzyme production, gene expression, etc.) as a result of a chemokine stimulus.
Identifier: GO:1990869
Parent terms: is a cellular response to cytokine stimulus; is a response to chemokine
Child terms with annotated genes: chemokine-mediated signaling pathway (32)
